Organism: Homo sapiens
Source: CellMarker 2.0
Tissue: Bladder
Condition: Bladder Cancer

Marker genes (9):
- ACTC1 (actin alpha cardiac muscle 1): review (PMID 32929335)
- ACTG2 (actin gamma 2, smooth muscle): review (PMID 32929335)
- CNN1 (calponin 1): review (PMID 32929335)
- DES (desmin): review (PMID 32929335)
- FLNC (filamin C): review (PMID 32929335)
- MFAP4 (microfibril associated protein 4): review (PMID 32929335)
- MYH11 (myosin heavy chain 11): review (PMID 32929335)
- PCP4 (Purkinje cell protein 4): review (PMID 32929335)
- PGM5 (phosphoglucomutase 5): review (PMID 32929335)

Cell type: P53-like cell, Bladder, Bladder Cancer
Papers: Identification of glycogene-type and validation of ST3GAL58 as a biomarker predicts clinical outcome and cancer cell invasion in urinary bladder cancer. Theranostics 2020 (PMID 32929335)
